Organism: Mus musculus
Source: miEAA, GO Annotations indirect mature

microRNAs (2):
mmu-miR-20a-5p, mmu-miR-223-3p

microRNA set: negative regulation of amniotic stem cell differentiation (GO:2000798)
